Pathway: Fanconi syndrome pathway
Species: Rattus norvegicus
Database: Rat Genome Database Pathway Ontology annotations
Description: Condition resulting from genetic defects in the selective or non-selective transport functions of the kidney tubules.
Identifier: PW:0002360
Synonyms: fanconi syndrome pathway
Parent terms: is a inborn error of renal tubular transport pathway
Evidence codes: ISO sequence orthology

Genes annotated directly: ISO from SMPDB (16):
Pklr, Pank1, Gpi, Slc2a2, Bpgm, Aldoa, Aldoart2, Eno1, Pgam2, Pgam1, Galm, Gapdh, Tpi1, Hk2, Pfkm, G6pc1
